Large_Intestine-intestinal tuft cell
Homo sapiens, Harmonizome dataset Tabula Sapiens Gene-Cell Associations

intestinal tuft cell from large intestine associated with CL_0019032 (Tabula Sapiens)

Set type: cell type
Association: gene-cell type associations by differential expression of gene across cell types
Measurement: gene expression by RNA-seq

Genes (100):
SH2D6, SH2D7, TRPM5, AVIL, HTR3E, CALCA, OR6C2, IL17RB, POU2F3, CCSER1, PRPS2, TPM1, POPDC2, NREP, ZG16B, NRL, BMX, EHHADH, KLK1, CEL, CSTB, TMEM38A, NEBL, PBLD, ADGRB2,
SLC25A4, KIF26B, AK4, KCNQ4, SCUBE3, PFKP, EMC10, ALPK3, PRSS3, CACNB2, PDZK1IP1, PKP2, HMX3, SPINK1, SLC4A4, FDX1, GBA3, SMIM24, DGKI, PCP4, MDH1, PIPOX, PAX8, MUC1, NEURL2,
MUC12, LGALS4, CRYM, TGM1, CAPN3, LAD1, APOF, PDLIM5, GDA, GIPC2, ANXA13, C4BPA, TMEM88, TREH, SHMT1, DEFB1, KBTBD11, QPRT, OGDHL, SIM2, MFAP3L, GDF15, DNAJC12, FMO5, FTL,
SPIB, CHDH, GFI1B, ANXA4, SIPA1L2, RHOBTB1, ASRGL1, CREG2, SUCLG1, LACTB2, MFSD2A, PCK1, AZGP1, USP28, TPMT, CIB2, AGFG2, SVIL, EGLN3, ZMAT4, TRIM36, SERPINA1, CADPS, PMEL, CFTR
